cellular response to leucine starvation
Rattus norvegicus, Gene Ontology annotations

Any process that results in a change in state or activity of a cell (in terms of movement, secretion, enzyme production, gene expression, etc.) as a result of deprivation of leucine.

Identifier: GO:1990253
Parent terms: is a cellular response to amino acid starvation
Aspect: biological process
Evidence codes: IBA biological aspect of ancestor; IEA electronic annotation; ISO sequence orthology; ISS sequence or structural similarity

Genes annotated directly (6):
- Atf2 (activating transcription factor 2): acts upstream of or within positive effect, ISO | involved in, ISO
- Atf4 (activating transcription factor 4): involved in, IEA; ISO
- Rnf167 (ring finger protein 167): involved in, ISS; IEA; ISO
- Sar1a (secretion associated, Ras related GTPase 1A): involved in, IEA; ISO
- Sar1b (secretion associated, Ras related GTPase 1B): involved in, IEA; ISO
- Sesn2 (sestrin 2): involved in, IBA; IEA; ISO

Genes annotated directly: involved in, ISO (4):
- Lars1 (leucyl-tRNA synthetase 1)
- Rragd (Ras-related GTP binding D)
- Rragb (Ras-related GTP binding B)
- Mtor (mechanistic target of rapamycin kinase)
